# GOBP_NEGATIVE_REGULATION_OF_MONONUCLEAR_CELL_MIGRATION

Organism: Mus musculus
Source: MSigDB 2026.2.Mm, GO biological process

negative regulation of mononuclear cell migration

Members (31):
Adtrp AI182371 Akt1 Apod Ccl2 Ccn3 Cd200 Cd200r1 Cd69 Cyp19a1 Dusp1 Emilin1 Gcsam Grem1 Hc Ifnb1 Il27ra Klrk1 Lrch1 Mia3 Mif Mmp28 Nbl1 Padi2 Plcb1
Ptger2 Ripor2 Slamf8 Slit2 Stap1 Wasl

Exact source: GO:0071676
